Organism: Homo sapiens
Source: CellMarker 2.0
Tissue: Blood
Condition: normal

Marker genes (1):
- MKI67 (marker of proliferation Ki-67): experiment (PMID 33472616)

Cell type: Proliferative cell, Blood
Papers: No detectable alloreactive transcriptional responses under standard sample preparation conditions during donor-multiplexed single-cell RNA sequencing of peripheral blood mononuclear cells. BMC biology 2021 (PMID 33472616)
